Organism: Caenorhabditis elegans
Source: WormEnrichr library Coexpression Predicted GO Cellular Component 2018
Set type: genes predicted for the term from their co-expression with genes already linked to it

Genes (96):
acdh-10 acdh-7 acox-1.1 acox-1.6 acox-3 adah-1 amph-1 anmt-3 atf-4 B0228.7 B0395.3 bar-1 best-14 C15B12.1 C17C3.1 C26C6.9 cpt-2 cpt-5 ctl-1 ctl-2 cytb-5.1 D2021.4 D2030.2 daf-22 dao-3
dcar-1 dgat-2 dhp-1 dhs-28 dhs-3 dif-1 ech-8 egl-44 ets-9 F20D6.11 F25E2.3 F35F10.1 F47E1.2 F58A6.1 fshr-1 fut-1 ges-1 glc-1 gpa-12 gpd-2 gpd-3 gst-42 hacl-1 hmit-1.3 hpd-1
hrg-1 icl-1 jun-1 kgb-1 kmo-1 lbp-5 lec-5 lonp-2 mak-1 maoc-1 mdh-1 mdl-1 mecr-2 ncr-1 nhr-69 nhr-8 nhr-80 nlt-1 paf-2 pmk-3 pqm-1 pqn-24 prx-13 prx-5 prx-6
R07E3.1 R09F10.1 R11F4.1 sgk-1 sma-10 sta-2 sulp-8 T20B3.1 tmem-135 tsp-1 unc-98 vem-1 vhp-1 W03F9.4 Y105C5A.24 Y25C1A.13 Y32F6B.1 Y38F2AR.12 Y51A2D.13 Y70G10A.3 Y87G2A.2

Gene set: microbody lumen (GO:0031907)
